Set: abnormal body height
Species: Mus musculus (genes given as human orthologs)
Database: Harmonizome dataset MPO Gene-Phenotype Associations
Description: any anomaly in the shoulder to floor distance compared to controls (Mammalian Phenotype Ontology, MP_0001253)
Link: http://www.informatics.jax.org/searches/Phat.cgi?id=MP:0001253
Set type: phenotype
Association: gene-phenotype associations from phenotyping studies of knockout mice
Measurement: association by various assays depending on phenotype

Genes (19):
ACP2 CTSK DLL1 DNM3OS ERP44 FGFRL1 HERC1 IHH LMNA LPAR1 LRRK1 MED1 MGP MIR140 NKX3-2 NPPC SMPD3 TGFB1 WWTR1
